Organism: Homo sapiens
Source: Harmonizome dataset HPO Gene-Disease Associations
Set type: phenotype
Association: gene-phenotype associations by mapping disease genes to disease phenotypes
Measurement: association by data aggregation

Genes (65):
TMEM67, SIX3, UFD1, CDON, POMT1, POMGNT1, LARGE1, TGIF1, COMT, WDPCP, VANGL1, FKRP, SAMHD1, B3GALNT2, GMPPB, TBX1, B9D2, B9D1, BUB1B, HIRA, FKTN, MKS1, CEP57, RNASEH2B, FUZ,
FGFR3, IFIH1, SHH, KIF7, TMEM216, PRRX1, FANCB, CEP290, TCTN2, CC2D2A, RB1, TREX1, POMT2, CHD7, RNASEH2A, RNASEH2C, ZIC2, HYLS1, CILK1, FIG4, BUB1, RPGRIP1, DHCR7, FNBP4, RPGRIP1L,
BUB3, SOX2, HUWE1, SMOC1, TMEM231, GP1BB, SEMA3E, OTX2, ARVCF, FGFR1, ADAR, PTCH1, GLI3, GLI2, L1CAM

Set: holoprosencephaly
A congenital nervous system abnormality characterized by failed or incomplete separation of the forebrain early in gestation; it is accompanied by a spectrum of characteristic craniofacial anomalies. (Human Disease Ontology, DOID_4621)
Link: http://compbio.charite.de/hpoweb/showterm?id=HP:0001360
